negative regulation of motor neuron apoptotic process
Bos taurus, Gene Ontology annotations

Any process that stops, prevents or reduces the frequency, rate or extent of motor neuron apoptotic process.

Identifier: GO:2000672
Synonyms: negative regulation of motoneuron apoptosis
Parent terms: is a negative regulation of neuron apoptotic process; is a regulation of motor neuron apoptotic process
Regulates: negatively regulates motor neuron apoptotic process
Aspect: biological process
Evidence codes: IEA electronic annotation; ISS sequence or structural similarity

Genes annotated directly (3):
- CRLF1 (cytokine receptor like factor 1): involved in, IEA
- VPS54 (VPS54 subunit of GARP complex): involved in, IEA
- ZPR1 (ZPR1 zinc finger): involved in, ISS
